Organism: Rattus norvegicus
Source: Rat Genome Database disease ontology annotations
Evidence codes: ISO sequence orthology

Genes annotated directly (1):
- Aqp4 (aquaporin 4): ISO from OMIM; ISO from ClinVar PMID:25741868

Disease: Megalencephalic Leukoencephalopathy with Subcortical Cysts 4
An autosomal recessive neurologic disorder characterized by macrocephaly in infancy associated with developmental delay, delayed walking, variable cognitive decline, behavioral abnormalities, and early-onset seizures. Caused by homozygous mutation in the AQP4 gene on chromosome 18q11.
Identifier: DOID:9005247
Synonyms: Megalencephalic leukoencephalopathy with subcortical cysts 4, remitting; MLC4
Parent terms: is a megalencephalic leukoencephalopathy with subcortical cysts
